# maturation of 5.8S rRNA (GO:0000460)

Organism: Drosophila melanogaster
Source: FlyEnrichr library GO Biological Process 2018
Set type: genes annotated to a Gene Ontology biological process

Genes (10):
CG3817 CG6712 CG6724 CG8939 eIF6 Ip259 Mpp6 Mtr4 Rbm13 Wdr37
